# FAS signaling pathway ( CD95 )

Organism: Rattus norvegicus
Source: PathWhiz, Enrichment Map gene sets
Note: members projected from human orthologs

Genes (29):
- Sptan1 (spectrin, alpha, non-erythrocytic 1)
- Map3k1 (mitogen-activated protein kinase kinase kinase 1)
- Casp6 (caspase 6)
- Map3k7 (mitogen activated protein kinase kinase kinase 7)
- Parp1 (poly (ADP-ribose) polymerase 1)
- Arhgdib (Rho GDP dissociation inhibitor beta)
- Cflar (CASP8 and FADD-like apoptosis regulator)
- Dffa (DNA fragmentation factor subunit alpha)
- Daxx (death-domain associated protein)
- Ptpn13 (protein tyrosine phosphatase, non-receptor type 13)
- Fadd (Fas associated via death domain)
- Lmnb2 (lamin B2)
- Casp8 (caspase 8)
- Rb1 (RB transcriptional corepressor 1)
- Faf1 (Fas associated factor 1)
- Lmnb1 (lamin B1)
- Jun (Jun proto-oncogene, AP-1 transcription factor subunit)
- Faslg (Fas ligand)
- Casp7 (caspase 7)
- Pak1 (p21 (RAC1) activated kinase 1)
- Ripk2 (receptor-interacting serine-threonine kinase 2)
- Lmna (lamin A/C)
- Dffb (DNA fragmentation factor subunit beta)
- Pak2 (p21 (RAC1) activated kinase 2)
- Mapk8 (mitogen-activated protein kinase 8)
- Fas (Fas cell surface death receptor)
- Map2k4 (mitogen activated protein kinase kinase 4)
- Prkdc (protein kinase, DNA-activated, catalytic subunit)
- Casp3 (caspase 3)

Identifier: PW070709
